Organism: Homo sapiens
Source: Harmonizome dataset PFOCR Pathway Figure Associations 2023
Set type: pathway

Genes (16):
- CASP7 (caspase 7)
- BIRC2 (baculoviral IAP repeat containing 2)
- GZMB (granzyme B)
- CYC1 (cytochrome c1)
- DFFA (DNA fragmentation factor subunit alpha)
- APP (amyloid beta precursor protein)
- CASP4 (caspase 4)
- CASP2 (caspase 2)
- CASP6 (caspase 6)
- LMNA (lamin A/C)
- APAF1 (apoptotic peptidase activating factor 1)
- DFFB (DNA fragmentation factor subunit beta)
- CASP1 (caspase 1)
- CASP3 (caspase 3)
- LMNB1 (lamin B1)
- CASP9 (caspase 9)

Gene set: PMC1183194__F5
Pathway-analyses based on decreased (green) and increased (red) genes detected in fibrosarcoma cells after 24 h treatment with doxorubicin (Pathway Figure Optical Character Recognition, )
Study: PMC1183194
Link: https://pfocr.wikipathways.org/figures/PMC1183194__F5.html
